alae absent WBPhenotype:0001228
Caenorhabditis elegans, WormEnrichr library RNAi Phenotypes WormBase 2018

Set type: genes associated with a phenotype

Genes (17):
alg-1, cgh-1, cut-1, cut-3, cut-5, cut-6, cuti-1, dcr-1, dre-1, egl-18, prp-40, puf-9, rbm-28, trpp-3, vha-1, vha-4, vha-5
